Relations of Homo sapiens OR5M8 in curated interaction databases, through Pathway Commons

OR5M8 interacts with RNF181 (BioGRID) [PMID 33961781]; UBE3A (BioGRID) [PMID 33961781]; UNC45B (BioGRID) [PMID 33961781].